Cell type: Myeloid cell, Fetal liver
Species: Mus musculus
Database: CellMarker 2.0
Cell Ontology: CL:0000763
Papers: Comparative analysis of cell lineage differentiation during hepatogenesis in humans and mice at the single-cell transcriptome level. Cell research 2020 (PMID 32690901)
Tissue: Fetal liver
Condition: normal

Marker genes (3):
- Gmfg (glia maturation factor, gamma): experiment (PMID 32690901)
- Itga2b (integrin alpha 2b): experiment (PMID 32690901)
- Ptprc (protein tyrosine phosphatase receptor type C): experiment (PMID 32690901)
